GO term: peroxisome proliferator activated receptor signaling pathway
Species: Bos taurus
Database: Gene Ontology annotations
Description: A nuclear receptor-mediated signaling pathway initiated by a ligand binding to an intracellular peroxisome proliferator activated receptor (alpha, beta or gamma) of the nuclear receptor protein family, and ending with regulation of a downstream cellular process, e.g. transcription.
Identifier: GO:0035357
Synonyms: peroxisome proliferator activated receptor signalling pathway; peroxisome proliferator-activated receptor signaling pathway; PPAR signaling pathway
Parent terms: is a nuclear receptor-mediated signaling pathway
Aspect: biological process
Evidence codes: IBA biological aspect of ancestor; IEA electronic annotation; ISS sequence or structural similarity

Genes annotated directly (5):
- ACTN4 (actinin alpha 4): involved in, ISS
- ALOXE3 (arachidonate lipoxygenase 3): involved in, IEA
- FAM120B (family with sequence similarity 120 member B): involved in, IBA
- PPARG (peroxisome proliferator activated receptor gamma): involved in, ISS
- RXRA (retinoid X receptor alpha): involved in, IEA
